Gene set: Norovirus Hu/GII/BG1C0405/2012/BGD NTPase (gene: POL)
Species: Homo sapiens
Database: Enrichr library Virus-Host PPI P-HIPSTer 2020
Set type: human proteins that interact, or are predicted to interact, with a virus or viral protein
Resource: http://phipster.org/

Genes (21):
- CBX5 (chromobox 5)
- YWHAQ (tyrosine 3-monooxygenase/tryptophan 5-monooxygenase activation protein theta)
- PSMC1 (proteasome 26S subunit, ATPase 1)
- DNAH3 (dynein axonemal heavy chain 3)
- PSMC4 (proteasome 26S subunit, ATPase 4)
- CFTR (CF transmembrane conductance regulator)
- UBC (ubiquitin C)
- VCP (valosin containing protein)
- STAT1 (signal transducer and activator of transcription 1)
- SRC (SRC proto-oncogene, non-receptor tyrosine kinase)
- BAG3 (BAG cochaperone 3)
- YWHAH (tyrosine 3-monooxygenase/tryptophan 5-monooxygenase activation protein eta)
- BRCA1 (BRCA1 DNA repair associated)
- YWHAZ (tyrosine 3-monooxygenase/tryptophan 5-monooxygenase activation protein zeta)
- YWHAG (tyrosine 3-monooxygenase/tryptophan 5-monooxygenase activation protein gamma)
- TK1 (thymidine kinase 1)
- YWHAE (tyrosine 3-monooxygenase/tryptophan 5-monooxygenase activation protein epsilon)
- MCM7 (minichromosome maintenance complex component 7)
- YWHAB (tyrosine 3-monooxygenase/tryptophan 5-monooxygenase activation protein beta)
- EP300 (EP300 lysine acetyltransferase)
- GRB2 (growth factor receptor bound protein 2)
